Btbd7
Mus musculus, miEAA, miRTarBase mature

microRNAs (2):
mmu-miR-19b-3p, mmu-miR-301b-3p
